Organism: Gallus gallus
Source: Gene Ontology annotations
Aspect: cellular component
Evidence codes: IBA biological aspect of ancestor; IEA electronic annotation

Genes annotated directly (2):
- ITGA11: part of, IBA; IEA
- ITGB1: part of, IEA

GO term: integrin alpha11-beta1 complex
An integrin complex that comprises one alpha11 subunit and one beta1 subunit.
Identifier: GO:0034681
Synonyms: alpha11-beta1 integrin complex
Parent terms: is a integrin complex
